Compound: RIFABUTIN
Species: Homo sapiens
Database: DSigDB
Evidence: approved drug, PubChem bioassay activity

Targets (6):
- AR (androgen receptor): Ratio Potency (uM) 26.9405 uM
- MAPT (microtubule associated protein tau)
- NFE2L2 (NFE2 like bZIP transcription factor 2): Ratio Potency (uM) 64.5333 uM
- NR1I2 (nuclear receptor subfamily 1 group I member 2): Potency 0.7943 uM
- TDP1 (tyrosyl-DNA phosphodiesterase 1): Potency 20.5962 uM
- VDR (vitamin D receptor): Potency 39.8107 uM
